GO term: skeletal muscle contraction
Species: Xenopus tropicalis
Database: Gene Ontology annotations
Description: A process in which force is generated within skeletal muscle tissue, resulting in a change in muscle geometry. Force generation involves a chemo-mechanical energy conversion step that is carried out by the actin/myosin complex activity, which generates force through ATP hydrolysis. In the skeletal muscle, the muscle contraction takes advantage of an ordered sarcomeric structure and in most cases it is under voluntary control.
Identifier: GO:0003009
Parent terms: is a striated muscle contraction; part of musculoskeletal movement
Child terms with annotated genes: voluntary skeletal muscle contraction (2)
Aspect: biological process
Evidence codes: IBA biological aspect of ancestor; ISS sequence or structural similarity

Genes annotated directly (1):
- stac3 (SH3 and cysteine rich domain 3): acts upstream of or within, ISS

Genes annotated directly: involved in, IBA (13):
- chrna1 (cholinergic receptor, nicotinic alpha 1)
- chrnb1 (cholinergic receptor, nicotinic beta 1)
- chrnd (cholinergic receptor, nicotinic delta)
- chrne (cholinergic receptor, nicotinic epsilon)
- chrng (cholinergic receptor, nicotinic gamma)
- stac (SH3 and cysteine rich domain)
- stac2 (SH3 and cysteine rich domain 2)
- tcap (titin-cap)
- tnni1 (troponin I1, slow skeletal type)
- tnni1.2 (troponin I type 1 (skeletal, slow), gene 2)
- tnni2 (troponin I2, fast skeletal type)
- tnni3 (troponin I3, cardiac type)
- tnnt3 (troponin T3, fast skeletal type)

Further genes annotated to more specific terms (2):
- synm (synemin)
- tnnt1 (troponin T1, slow skeletal type)
